Phenotype: renal glomerulus
Species: Danio rerio
Database: ZFIN single-gene phenotypes, by affected structure or process
Description: The multi-tissue structure where the glomerular basement membrane supported by mesonephric podocytes, filters blood from the glomerular capillaries.
Identifier: ZFA:0001288
Synonyms: renal glomeruli
Parent terms: is a multi-tissue structure; part of renal corpuscle
Child terms with annotated genes: mesonephric podocyte (2); glomerular capillary (3); glomerular basement membrane (18)
Aspect: zebrafish anatomy

Genes whose perturbation gives this phenotype (22):
- akr1a1b (aldo-keto reductase family 1, member A1b (aldehyde reductase)): (increased length) akr1a1b<uh8/uh8>; li1Tg ZDB-PUB-201201-4; (increased size) akr1a1b<uh8/uh8>; li1Tg ZDB-PUB-201201-4
- slc43a1a (solute carrier family 43 member 1a): (basement membrane morphology) WT + MO1-slc43a1a ZDB-PUB-090518-25
- bicc2 (bicaudal C homolog 2): (cystic) WT + MO1-bicc2 ZDB-PUB-100427-12
- elmo2 (engulfment and cell motility 2): (increased size) elmo2<zf3696/zf3696>; y1Tg ZDB-PUB-220726-21
- nostrin (nitric oxide synthase trafficking): (endothelial cell swollen) AB + MO4-nostrin ZDB-PUB-130904-20; (basement membrane morphology) AB + MO4-nostrin ZDB-PUB-130904-20
- emp2 (epithelial membrane protein 2): (increased amount) emp2<mi1007/mi1007> (AB) ZDB-PUB-150813-9; (increased amount) emp2<mi1008/mi1008> (AB) ZDB-PUB-150813-9
- pdx1 (pancreatic and duodenal homeobox 1): (cell increased amount) pdx1<uh10/+>; li1Tg ZDB-PUB-220202-28; (hypertrophic) pdx1<uh10/+>; li1Tg ZDB-PUB-220202-28; (increased length) y1Tg + MO1-pdx1 ZDB-PUB-190511-4; 1 more
- cndp1 (carnosine dipeptidase 1): (decreased length) cndp1<zf3243/zf3243>; li1Tg ZDB-PUB-190511-4; (decreased length) cndp1<zf3242/zf3242>; li1Tg ZDB-PUB-190511-4; (decreased length) cndp1<zf3241/zf3241>; li1Tg ZDB-PUB-190511-4
- gla (galactosidase, alpha): (absent) gla<huh1/huh1> (AB/TU) ZDB-PUB-220305-7
- nup107 (nucleoporin 107): (basement membrane morphology) WT + MO1-nup107 ZDB-PUB-150929-14; (basement membrane increased thickness) WT + MO1-nup107 ZDB-PUB-150929-14; (podocyte foot shape) WT + MO1-nup107 ZDB-PUB-150929-14; 5 more
- myh9a (myosin, heavy chain 9a, non-muscle): (microvillus protruding into renal capsular space) AB/EKW + MO1-myh9a ZDB-PUB-150707-1
- epob (erythropoietin b): (increased size) li1Tg + MO1-epob ZDB-PUB-190828-5
- cdc42 (cell division cycle 42): (distended) WT + MO1-cdc42 ZDB-PUB-130709-72; (disorganized) WT + MO1-cdc42 ZDB-PUB-130709-72
- nphp4 (nephronophthisis 4): (dilated) WT + MO2-nphp4 ZDB-PUB-110518-11
- apol1 (apolipoprotein L1): (microvillus protruding into renal capsular space) AB/EKW + MO2-apol1 ZDB-PUB-150707-1
- ctns (cystinosin, lysosomal cystine transporter): (increased area) ctns<sa14661/sa14661> (AB) ZDB-PUB-210911-11
- epoa (erythropoietin a): (increased size) li1Tg + MO1-epoa ZDB-PUB-190828-5; (increased size) li1Tg + CRISPR1-epoa ZDB-PUB-190828-5
- pkd2 (polycystic kidney disease 2): (cystic) WT + MO10-pkd2 ZDB-PUB-070330-10
- ift70 (intraflagellar transport 70): (increased size) ift70<m477/m477> (AB/TU) ZDB-PUB-070907-22
- dnmbp (dynamin binding protein): (disorganized) WT + MO2-dnmbp ZDB-PUB-160222-3; (distended) WT + MO2-dnmbp ZDB-PUB-160222-3
- lepb (leptin b): (glomerular basement membrane accumulation glomerular basement membrane extracellular matrix) lepb<ibl55/ibl55> (AB/TL) ZDB-PUB-210312-12; (glomerular basement membrane accumulation glomerular basement membrane extracellular matrix) lepb<ibl54/ibl54> (AB/TL) ZDB-PUB-210312-12
- inf2 (inverted formin 2): (slit diaphragm decreased functionality) WT + MO1-inf2 ZDB-PUB-150619-3; (immature) WT + MO1-inf2 ZDB-PUB-150619-3

Further genes annotated to more specific terms (17):
elmo3, iqgap2, dbl, nphs1, kmo, osbpl7, ext2, abtb1, kank2, npnta, akr1a1a, coq8b, cfl1, tbc1d8b, kirrel1b, anln, kirrel2
